(-)-HIP-A
Homo sapiens, Probes & Drugs

Targets (9):
- GRIK3 (glutamate ionotropic receptor kainate type subunit 3): biochemical pActivity 5.1
- GRIA4 (glutamate ionotropic receptor AMPA type subunit 4): biochemical pActivity 4.37
- GRIA3 (glutamate ionotropic receptor AMPA type subunit 3): biochemical pActivity 4.37
- GRIK5 (glutamate ionotropic receptor kainate type subunit 5): biochemical pActivity 5.1
- GRIK1 (glutamate ionotropic receptor kainate type subunit 1): biochemical pActivity 5.1
- GRIK4 (glutamate ionotropic receptor kainate type subunit 4): biochemical pActivity 5.1
- GRIK2 (glutamate ionotropic receptor kainate type subunit 2): biochemical pActivity 5.1
- GRIA1 (glutamate ionotropic receptor AMPA type subunit 1): biochemical pActivity 4.37
- GRIA2 (glutamate ionotropic receptor AMPA type subunit 2): biochemical pActivity 4.37
